GO term: phospholipid-hydroperoxide glutathione peroxidase activity
Species: Xenopus laevis
Database: Gene Ontology annotations
Description: Catalysis of the reaction: a hydroperoxy polyunsaturated fatty acid + 2 glutathione = a hydroxy polyunsaturated fatty acid + glutathione disulfide + H2O.
Identifier: GO:0047066
Parent terms: is a peroxidase activity
Aspect: molecular function
Evidence codes: IEA electronic annotation

Genes annotated directly (3):
- gpx4.L (glutathione peroxidase 4 L homeolog): enables, IEA
- gpx4.S (glutathione peroxidase 4 S homeolog): enables, IEA
- gpx1.L (glutathione peroxidase 1 L homeolog): enables, IEA
